Organism: Danio rerio
Source: Alliance of Genome Resources disease annotations
Evidence codes: IEA electronic annotation

Associated genes (14):
- cyp1a (cytochrome P450, family 1, subfamily A): implicated via orthology, IEA based on CYP1A1 (Hsa)
- mhc1uba (major histocompatibility complex class I UBA): implicated via orthology, IEA based on HLA-B (Hsa)
- mhc1uma (major histocompatibility complex class I UMA): implicated via orthology, IEA based on HLA-B (Hsa)
- mhc1zba (major histocompatibility complex class I ZBA): implicated via orthology, IEA based on HLA-B (Hsa)
- mhc1zca (major histocompatibility complex class I ZCA): implicated via orthology, IEA based on HLA-B (Hsa)
- mhc1zda (major histocompatibility complex class I ZDA): implicated via orthology, IEA based on HLA-B (Hsa)
- mhc1zea (major histocompatibility complex class I ZEA): implicated via orthology, IEA based on HLA-B (Hsa)
- mhc1zfa (major histocompatibility complex class I ZFA): implicated via orthology, IEA based on HLA-B (Hsa)
- mhc1zja (major histocompatibility complex class I ZJA): implicated via orthology, IEA based on HLA-B (Hsa)
- sod2 (superoxide dismutase 2, mitochondrial): implicated via orthology, IEA based on SOD2 (Hsa)
- tap1 (transporter 1, ATP-binding cassette, sub-family B (MDR/TAP)): implicated via orthology, IEA based on TAP1 (Hsa)
- tap2a (transporter associated with antigen processing, subunit type a): implicated via orthology, IEA based on TAP2 (Hsa)
- tap2c (transporter associated with antigen processing, subunit type c): implicated via orthology, IEA based on TAP2 (Hsa)
- tap2t (transporter associated with antigen processing, subunit type t, teleost specific): implicated via orthology, IEA based on TAP2 (Hsa)

Disease: reactive arthritis
An arthritis that is an autoimmune disease which develops due to an infection located elsewhere in the body.
Identifier: DOID:6196
Synonyms: Fiessinger Leroy Reiter syndrome; post-bacterial arthropathy; postdysenteric arthropathy; Post Infectious Arthritis; Postinfectious Arthritis; Reiter's Disease
Parent terms: is a autoimmune disease of musculoskeletal system; is a spondyloarthropathy; is a primary immunodeficiency disease; is a septic arthritis
